Organism: Homo sapiens
Source: miEAA, NPInter mature

microRNAs (123):
- hsa-miR-101-3p
- hsa-miR-105-3p
- hsa-miR-1245a
- hsa-miR-1251-5p
- hsa-miR-126-3p
- hsa-miR-1264
- hsa-miR-1267
- hsa-miR-1275
- hsa-miR-1276
- hsa-miR-1278
- hsa-miR-1301-3p
- hsa-miR-130a-3p
- hsa-miR-130b-3p
- hsa-miR-1323
- hsa-miR-135b-3p
- hsa-miR-140-3p
- hsa-miR-142-3p
- hsa-miR-143-3p
- hsa-miR-144-3p
- hsa-miR-146a-3p
- hsa-miR-146b-3p
- hsa-miR-148a-3p
- hsa-miR-148b-3p
- hsa-miR-149-3p
- hsa-miR-152-3p
- hsa-miR-15a-3p
- hsa-miR-15b-3p
- hsa-miR-16-1-3p
- hsa-miR-16-2-3p
- hsa-miR-182-3p
- hsa-miR-183-3p
- hsa-miR-186-3p
- hsa-miR-195-3p
- hsa-miR-2054
- hsa-miR-20a-3p
- hsa-miR-25-3p
- hsa-miR-301a-3p
- hsa-miR-301b-3p
- hsa-miR-302a-3p
- hsa-miR-302b-3p
- hsa-miR-302c-3p
- hsa-miR-302d-3p
- hsa-miR-30a-3p
- hsa-miR-30b-3p
- hsa-miR-30c-1-3p
- hsa-miR-30e-3p
- hsa-miR-3120-3p
- hsa-miR-3125
- hsa-miR-3136-5p
- hsa-miR-3140-3p
- hsa-miR-3143
- hsa-miR-3149
- hsa-miR-3156-5p
- hsa-miR-3157-5p
- hsa-miR-3163
- hsa-miR-3190-5p
- hsa-miR-325
- hsa-miR-329-3p
- hsa-miR-331-3p
- hsa-miR-34b-3p
- hsa-miR-362-3p
- hsa-miR-3666
- hsa-miR-369-3p
- hsa-miR-378a-3p
- hsa-miR-378b
- hsa-miR-378c
- hsa-miR-380-3p
- hsa-miR-410-3p
- hsa-miR-422a
- hsa-miR-424-3p
- hsa-miR-4252
- hsa-miR-4272
- hsa-miR-4277
- hsa-miR-4287
- hsa-miR-4294
- hsa-miR-4295
- hsa-miR-431-3p
- hsa-miR-454-3p
- hsa-miR-466
- hsa-miR-488-3p
- hsa-miR-495-3p
- hsa-miR-496
- hsa-miR-497-3p
- hsa-miR-518a-3p
- hsa-miR-520a-3p
- hsa-miR-525-3p
- hsa-miR-527
- hsa-miR-545-3p
- hsa-miR-548a-5p
- hsa-miR-548b-3p
- hsa-miR-548c-3p
- hsa-miR-548d-3p
- hsa-miR-548h-5p
- hsa-miR-548i
- hsa-miR-548j-5p
- hsa-miR-548k
- hsa-miR-548n
- hsa-miR-548o-3p
- hsa-miR-548p
- hsa-miR-548t-5p
- hsa-miR-548w
- hsa-miR-548x-3p
- hsa-miR-556-3p
- hsa-miR-559
- hsa-miR-582-3p
- hsa-miR-586
- hsa-miR-587
- hsa-miR-595
- hsa-miR-615-3p
- hsa-miR-618
- hsa-miR-625-3p
- hsa-miR-655-3p
- hsa-miR-6838-5p
- hsa-miR-7-2-3p
- hsa-miR-873-5p
- hsa-miR-877-3p
- hsa-miR-892b
- hsa-miR-924
- hsa-miR-92a-1-5p
- hsa-miR-92b-3p
- hsa-miR-93-3p
- hsa-miR-942-5p
- hsa-miR-944

microRNA set: AKAP11
